Gene set: increased fibrosarcoma incidence
Species: Mus musculus (genes given as human orthologs)
Database: Harmonizome dataset MPO Gene-Phenotype Associations
Description: greater than the expected number of a highly aggressive malignant neoplasm arising from fibrous connective tissue, in a specific population in a given time period (Mammalian Phenotype Ontology, MP_0010363)
Link: http://www.informatics.jax.org/searches/Phat.cgi?id=MP:0010363
Set type: phenotype
Association: gene-phenotype associations from phenotyping studies of knockout mice
Measurement: association by various assays depending on phenotype

Genes (12):
BUB1B, CDKN2A, DKC1, KRAS, MIF, MMP8, NF1, NF2, PRDX1, PRKAR1A, S100A4, TP53
